U4 snRNA 3'-end processing
Saccharomyces cerevisiae S288C, Gene Ontology annotations

Any process involved in forming the mature 3' end of a U4 snRNA molecule.

Identifier: GO:0034475
Synonyms: U4 snRNA 3' end processing
Parent terms: is a snRNA 3'-end processing
Aspect: biological process
Evidence codes: IBA biological aspect of ancestor; IEA electronic annotation; IGI genetic interaction; IMP mutant phenotype

Genes annotated directly (11):
- SKI6 (exosome non-catalytic core subunit SKI6): involved in, IGI with RNT1 PMID:10508172; IMP PMID:10508172; IMP PMID:10611222; IBA
- RNT1 (ribonuclease III): involved in, IMP PMID:10508172; IBA; IEA
- MTR4 (ATP-dependent RNA helicase MTR4): involved in, IMP PMID:10508172; IMP PMID:10611222
- RRP6 (exosome nuclease subunit RRP6): involved in, IGI with RNT1 PMID:10508172; IMP PMID:10508172; IMP PMID:10611222; IGI with REX2 PMID:10716935; 1 more
- LRP1 (Lrp1p): involved in, IMP PMID:12972615
- RRP45 (exosome non-catalytic core subunit RRP45): involved in, IGI with RNT1 PMID:10508172; IMP PMID:10508172; IBA
- REX2 (Rex2p): involved in, IGI with RRP6 PMID:10716935; IMP PMID:10716935
- TRF5 (non-canonical poly(A) polymerase TRF5): involved in, IGI with RRP6 PMID:16373491; IMP PMID:16373491; IEA
- RRP4 (exosome non-catalytic core subunit RRP4): involved in, IMP PMID:10611222; IBA
- MTR3 (exosome non-catalytic core subunit MTR3): involved in, IMP PMID:10611222; IBA
- PAP2 (non-canonical poly(A) polymerase PAP2): involved in, IGI with RRP6 PMID:16373491; IMP PMID:16373491; IEA

Genes annotated directly: involved in, IBA (4):
- RRP42 (exosome non-catalytic core subunit RRP42)
- RRP43 (exosome non-catalytic core subunit RRP43)
- RRP40 (exosome non-catalytic core subunit RRP40)
- RRP46 (exosome non-catalytic core subunit RRP46)
